PMC8725436-12864 2021 8226 MOESM4 ESM.xlsx-Sheet0-Table S2 Target Molecules Of XBP1 And Their Directional Changes In The RNAseq Dataset From Fasted Vs 12Hrpf XBP1
Homo sapiens, Enrichr library Rummagene transcription factors

Study: PMC8725436
Set type: gene sets mined from supplementary tables of open-access papers
Resource: https://rummagene.com/

Genes (98):
- DNAJB9 (DnaJ heat shock protein family (Hsp40) member B9)
- SCD (stearoyl-CoA desaturase)
- SEC23B (SEC23 homolog B, COPII component)
- TOP1 (DNA topoisomerase I)
- GORASP2 (golgi reassembly stacking protein 2)
- SEC22B (SEC22 homolog B, vesicle trafficking protein)
- PIGA (phosphatidylinositol glycan anchor biosynthesis class A)
- HSP90B1 (heat shock protein 90 beta family member 1)
- ARCN1 (archain 1 coat protein complex I subunit delta)
- COPB1 (coat protein complex I subunit beta 1)
- GOLGA3 (golgin A3)
- SRP68 (signal recognition particle 68)
- SEC24D (SEC24 homolog D, COPII component)
- BLZF1 (basic leucine zipper nuclear factor 1)
- DNAJC3 (DnaJ heat shock protein family (Hsp40) member C3)
- TXN (thioredoxin)
- RCN3 (reticulocalbin 3)
- COPB2 (coat protein complex I subunit beta 2)
- DNAJB11 (DnaJ heat shock protein family (Hsp40) member B11)
- FKBP10 (FKBP prolyl isomerase 10)
- GOPC (golgi associated PDZ and coiled-coil motif containing)
- HSP90B2P (heat shock protein 90 beta family member 2, pseudogene)
- COPZ1 (coat protein complex I subunit zeta 1)
- DERL1 (derlin 1)
- ACACB (acetyl-CoA carboxylase beta)
- SEC63 (SEC63 protein translocation regulator)
- TFDP3 (transcription factor Dp family member 3)
- CREB3 (cAMP responsive element binding protein 3)
- SERPINA1 (serpin family A member 1)
- S1PR1 (sphingosine-1-phosphate receptor 1)
- FAS (Fas cell surface death receptor)
- XBP1 (X-box binding protein 1)
- PDIA3 (protein disulfide isomerase family A member 3)
- CRK (CRK proto-oncogene, adaptor protein)
- HSPA13 (heat shock protein family A (Hsp70) member 13)
- SRPRB (SRP receptor subunit beta)
- GOLPH3 (golgi phosphoprotein 3)
- ERLEC1 (endoplasmic reticulum lectin 1)
- ATF4 (activating transcription factor 4)
- EDEM2 (ER degradation enhancing alpha-mannosidase like protein 2)
- MOGS (mannosyl-oligosaccharide glucosidase)
- MGAT2 (alpha-1,6-mannosyl-glycoprotein 2-beta-N-acetylglucosaminyltransferase)
- PDIA6 (protein disulfide isomerase family A member 6)
- SELENOM (selenoprotein M)
- DAD1 (defender against cell death 1)
- APOA1 (apolipoprotein A1)
- SRP9 (signal recognition particle 9)
- HYOU1 (hypoxia up-regulated 1)
- ALG2 (ALG2 alpha-1,3/1,6-mannosyltransferase)
- SERP1 (stress associated endoplasmic reticulum protein 1)
- PHLDA2 (pleckstrin homology like domain family A member 2)
- RAB3A (RAB3A, member RAS oncogene family)
- SYVN1 (synoviolin 1)
- SREBF1 (sterol regulatory element binding transcription factor 1)
- APP (amyloid beta precursor protein)
- SPCS2 (signal peptidase complex subunit 2)
- PDIA4 (protein disulfide isomerase family A member 4)
- YIPF5 (Yip1 domain family member 5)
- SOD1 (superoxide dismutase 1)
- ERP44 (endoplasmic reticulum protein 44)
- BET1L (Bet1 golgi vesicular membrane trafficking protein like)
- GOSR2 (golgi SNAP receptor complex member 2)
- COPE (coat protein complex I subunit epsilon)
- ID1 (inhibitor of DNA binding 1)
- DDOST (dolichyl-diphosphooligosaccharide--protein glycosyltransferase non-catalytic subunit)
- ATF6 (activating transcription factor 6)
- NUCB2 (nucleobindin 2)
- XRCC6 (X-ray repair cross complementing 6)
- SEC23A (SEC23 homolog A, COPII component)
- DDIT3 (DNA damage inducible transcript 3)
- ATG5 (autophagy related 5)
- HSPA5 (heat shock protein family A (Hsp70) member 5)
- HM13 (histocompatibility minor 13)
- LMAN1 (lectin, mannose binding 1)
- PPIB (peptidylprolyl isomerase B)
- ERO1B (endoplasmic reticulum oxidoreductase 1 beta)
- BET1 (Bet1 golgi vesicular membrane trafficking protein)
- BFAR (bifunctional apoptosis regulator)
- APBB2 (amyloid beta precursor protein binding family B member 2)
- FKBP1B (FKBP prolyl isomerase 1B)
- SRPRA (SRP receptor subunit alpha)
- COPG1 (coat protein complex I subunit gamma 1)
- BECN1 (beclin 1)
- NR1H3 (nuclear receptor subfamily 1 group H member 3)
- TFDP1 (transcription factor Dp-1)
- DNAJC10 (DnaJ heat shock protein family (Hsp40) member C10)
- TXNDC5 (thioredoxin domain containing 5)
- ATP2A2 (ATPase sarcoplasmic/endoplasmic reticulum Ca2+ transporting 2)
- USO1 (USO1 vesicle transport factor)
- SRP54 (signal recognition particle 54)
- COG6 (component of oligomeric golgi complex 6)
- SDF2L1 (stromal cell derived factor 2 like 1)
- HERPUD1 (homocysteine inducible ER protein with ubiquitin like domain 1)
- CALR (calreticulin)
- ARFGAP3 (ARF GTPase activating protein 3)
- EIF2AK3 (eukaryotic translation initiation factor 2 alpha kinase 3)
- DNAJC1 (DnaJ heat shock protein family (Hsp40) member C1)
- KLF4 (KLF transcription factor 4)
